# trichorhinophalangeal syndrome type I

Organism: Homo sapiens
Source: DISEASES (Jensen lab), knowledge channel; confidence from 1 to 5

A syndrome that is characterized by short stature, sparse hair, a bulbous nasal tip and cone-shaped epiphyses (the growing ends of bones), as well as severe generalized shortening of all finger and toe bones (brachydactyly).

Genes annotated directly (1):
- TRPS1 (transcriptional repressor GATA binding 1): confidence 5, MedlinePlus

Identifier: DOID:14743
Synonyms: Giedion syndrome; Sugio-Kajii syndrome; trichorhinophalangeal (TRP) syndrome 1; trichorhinophalangeal dysplasia 1; trichorhinophalangeal dysplasia type I; trichorhinophalangeal syndrome type 1
Parent terms: is a autosomal dominant disease; is a hair disease; is a Trichorhinophalangeal Syndrome
